Therapeutic Target Database, clinical trial target

Drugs by highest clinical status
Phase 1: DKY709

Function: Associates with Ikaros at centromeric heterochromatin.
Synonyms: Ikaros family zinc finger protein 2
Gene: IKZF2
Target: Zinc finger protein Helios (IKZF2)
